Organism: Homo sapiens
Source: miEAA, miRTarBase mature

microRNAs (10):
- hsa-miR-4719
- hsa-miR-4760-3p
- hsa-miR-513b-5p
- hsa-miR-513c-5p
- hsa-miR-514b-5p
- hsa-miR-5696
- hsa-miR-579-3p
- hsa-miR-664a-3p
- hsa-miR-664b-3p
- hsa-miR-6858-3p

microRNA set: MAGEL2
